Organism: Homo sapiens
Source: Enrichr library DepMap CRISPR GeneDependency CellLines 2023
Set type: genes whose CRISPR knockout reduces the fitness of a cancer cell line
Resource: https://depmap.org/

Genes (714):
ABHD17A, ACAP3, ACP7, ACR, ACSL4, ACSL6, ACVR1B, ADH5, ADIPOR2, ADSS2, AFF3, AGAP3, AGPAT1, AGRN, AHCYL1, AJM1, AK2, AKIRIN1, AKR1B15, ALDOC, ANKRD34B, ANKRD36, AOC1, AP1G1, AQP12B,
ARF1, ARHGAP11A, ARHGAP27, ARHGAP30, ARHGEF16, ARHGEF5, ARID2, ARMC10, ARMC6, ARTN, ASAP3, ASS1, ATF7, ATP1A2, ATP1B3, ATP23, ATP2C1, ATP4B, ATP5IF1, ATP5MC1, ATP5ME, ATP5PF, ATXN2, AURKAIP1, AVIL,
B3GNT2, B4GALNT2, B4GALT3, BAP1, BAZ1B, BCL2, BID, BIRC6, BLTP2, BMAL1, BMF, BRAT1, BRD2, BRI3, BRIP1, BRMS1, BRMS1L, BRPF1, BRWD1, BSG, BTAF1, BTBD7, BTK, BTRC, C10orf95,
C12orf75, C16orf89, C19orf84, C1orf122, C1QBP, C2orf68, C8orf33, C8orf82, C9orf78, CACNB3, CAD, CALCB, CARD10, CASC3, CASP8, CASTOR2, CBLC, CCDC63, CCNC, CCND2, CCND3, CCNL2, CCNT1, CD177, CDC25A,
CDC42SE1, CDCA3, CDK5RAP3, CDK6, CDS2, CELA2A, CEND1, CEP104, CEP131, CEP55, CEP97, CERS2, CHCHD3, CHKA, CHMP1A, CHRNB2, CHTF18, CHTF8, CHTOP, CIMAP2, CIRSR, CIT, CITED4, CLDN6, CLK2,
CLSTN1, CMC1, CNFN, CNIH2, CNOT4, COA5, COMMD5, CORO6, COX11, COX4I1, COX5B, COX6B1, COX6C, COXFA4, CPAMD8, CPM, CPOX, CROCC, CRYGD, CS, CSF3, CTAG2, CTXN1, CWC25, CXCL1,
CXXC1, CYC1, CYP27B1, CYP4F11, DCAKD, DDX39A, DDX3Y, DEF8, DENND10, DERL1, DHODH, DHX30, DICER1, DLK1, DNAJA1, DNLZ, DOCK8, DOLK, DPCD, DPY30, DRAP1, DROSHA, DVL1, DYDC1, EBF1,
EEF1A1, EEF1AKMT3, EEF1D, EEFSEC, EHMT2, EIF3L, EIF5AL1, EIF5B, ELOA, EMC4, EMC6, EMC8, ENO1, EP300, EPC1, EPCAM, EPHA2, EPOP, ESRRA, ETNK1, EXOC6, EYA3, FAAH, FAAP100, FAAP20,
FADD, FAF2, FAM110C, FAM185A, FAM229A, FAM50A, FANCA, FANCD2, FANCI, FAR2, FASN, FBLIM1, FBXO11, FBXO7, FCGR1A, FCRL6, FFAR2, FIMP1, FLCN, FLNC, FLVCR1, FNIP1, FOXK1, FOXO1, FPGS,
FSCN1, FTCD, FUT2, G6PD, GADD45A, GAREM2, GART, GATAD2A, GCN1, GDF1, GFPT2, GGT1, GML, GNAS, GNL1, GPAT2, GPI, GPIHBP1, GPR20, GPR25, GREM2, GRID2IP, GYG2, H2AC25, H2AC7,
H2BC17, H3-3B, H3-4, H3C7, HAP1, HAPLN2, HCFC1R1, HECTD1, HES3, HEXIM1, HIC2, HID1, HIGD2A, HJV, HK2, HNRNPA1, HNRNPR, HOXC10, HOXD13, HSPA14, HSPB7, IDH3A, IGLON5, IKBKG, IL9R,
IMMT, IMPDH1, INHBE, INS, INTS4, IPMK, IPPK, IQSEC3, IREB2, ISYNA1, ITPK1, ITSN2, IWS1, JMJD6, KAT2A, KCNH2, KCNJ9, KEAP1, KIF1A, KIFBP, KLF16, KLHDC8A, KLHL12, KLHL15, KMT2D,
KMT5B, KRT31, KRT8, KRTAP10-9, KRTAP12-4, KRTAP21-1, KRTAP5-1, KRTAP5-3, KRTAP9-6, LAMTOR1, LAMTOR4, LANCL3, LARS2, LCE1B, LCE1F, LCE2C, LCE3A, LCE3C, LCN15, LENG1, LENG8, LEP, LGALS9, LIN28A, LMNA,
LRP1, LRRC37B, LRRC46, LSM12, LSM14A, LST1, LTB4R, LYPD2, MAF1, MAFG, MAFK, MAG, MALL, MANF, MAP1LC3B2, MAP2K3, MAPK14, MBNL1, MC1R, MCCD1, MCMBP, MCTS1, MED10, MED13, MED15,
MED16, MED19, MED23, MED24, MED25, MEIOC, METTL1, METTL17, MGAT1, MIEF1, MIIP, MIOS, MKRN1, MMGT1, MMP23B, MMP28, MOK, MORN1, MPHOSPH8, MPV17L2, MRM2, MRPL11, MRPL14, MRPL18, MRPL24,
MRPL28, MRPL46, MRPL47, MRPL58, MRPL9, MRPS18B, MRPS31, MRPS7, MTHFD1, MTO1, MTRFR, MUL1, MXRA8, MYB, MYBL2, MZF1, NAA38, NAGS, NAMPT, NAPRT, NAV1, NCDN, NCLN, NCMAP, NCOA4,
NDE1, NDRG3, NDUFB1, NDUFS7, NFE2L3, NFIA, NFKB1, NISCH, NME2, NMNAT1, NOD1, NPB, NPHP4, NPM1, NRP1, NSUN4, NUDT16L1, NXT1, OCM2, OGFR, OS9, P2RX2, P2RY2, P3H3, PAQR6,
PARP1, PAX5, PC, PCDHGC3, PCNT, PCYT2, PDCL, PDK2, PDPR, PEAR1, PEF1, PFAS, PGAP3, PHF12, PIGS, PIGV, PIK3CD, PIM2, PIM3, PKLR, PLAGL2, PLEC, PLEKHA4, PLEKHN1, PLXNA2,
PNKP, POGZ, POM121, POU2AF1, PPARGC1B, PPCS, PPP1R3E, PPP6R3, PQBP1, PRCC, PRIMA1, PRRC2A, PRRC2C, PRUNE1, PSMF1, PSTK, PTBP1, PTCD1, PTCH2, PTGDR, PTMS, PTPRU, PUSL1, PYURF, RAB10,
RAB34, RAB42, RAB6A, RABIF, RAD54L2, RANBP1, RANBP3, RASD2, RBM12, RCOR1, RCOR2, REEP2, REEP4, RELA, REXO1, RFNG, RFWD3, RGP1, RHBDF1, RHD, RHOA, RHPN1, RILP, RIPK3, RNF11,
RNF168, RNF223, RORC, RPE65, RPL13A, RPL15, RPL21, RPL23A, RPL35A, RPL36A, RPL6, RPL7L1, RPP25L, RPS10, RPS2, RPSA, RRAGA, RRAGC, RRN3, RSPH9, RSRC2, S100A5, SACK1C, SAP130, SCARF1,
SCNN1D, SCO2, SCRT1, SCT, SDHAF1, SEPHS2, SETD1B, SFT2D3, SFTA2, SH3BP5L, SH3GL1, SIGIRR, SINHCAF, SIRT7, SLC13A2, SLC16A14, SLC1A5, SLC25A1, SLC25A10, SLC25A38, SLC25A51, SLC26A3, SLC26A5, SLC29A2, SLC2A1,
SLC30A2, SLC33A1, SLC33A2, SLC35F3, SLC38A5, SLC3A2, SLC4A5, SLC4A7, SLC52A2, SLC52A3, SLC6A19, SLC7A1, SLC7A5, SLFNL1, SLX4, SMARCA4, SMARCD1, SMG1, SMS, SNRPD3, SOWAHC, SOX30, SP1, SPACDR, SPRR1B,
SRCIN1, SRRD, SRRM2, SRSF9, SSBP1, SSH2, SSX3, SSX5, ST3GAL1, STAG2, STARD7, STEEP1, STK11, STRADB, STRC, STUB1, SULT1A1, SULT2B1, SUMO2, SUMO4, SUPT20H, SUPT7L, TACC3, TADA2B, TADA3,
TAF13, TAF1D, TAF3, TAF5L, TAF6L, TAFAZZIN, TAS1R3, TBC1D10C, TCERG1, TCF12, TEDC1, TEKT2, TEN1, TEX44, THAP3, THOC6, THRAP3, TIGD5, TIMM8A, TIMP2, TJAP1, TLCD1, TM2D3, TMEM11, TMEM121,
TMEM127, TMEM167A, TMEM201, TMEM209, TMEM276, TMEM278, TMEM41B, TMEM53, TMEM92, TNFRSF8, TOMM5, TOR2A, TOX4, TP73, TPGS1, TRAPPC14, TRIM28, TRIM54, TRIM56, TRIM61, TRIM72, TRIM9, TRIP13, TRMT10C, TRNP1,
TSPAN31, TSPAN9, TUFM, TXNRD1, TYRO3, UBA6, UBAP2L, UBC, UBE2G2, UBE2J2, UBE2T, UBR5, UCK2, UGT2A3, UMPS, UNC119, UNC50, UQCR11, UQCRB, UROS, USP34, UXS1, VANGL2, VCF2, VPS16,
VPS39, VPS54, VPS9D1, WDR36, WDR37, WDR48, WDR59, WDR70, WDR83OS, WDR86, WDTC1, XAGE3, XIAP, XKR8, YEATS2, YJEFN3, YME1L1, YPEL1, YWHAZ, ZBTB39, ZBTB45, ZC3H3, ZC3H4, ZEB2, ZFC3H1,
ZFP41, ZFX, ZMYND8, ZNF143, ZNF217, ZNF281, ZNF282, ZNF436, ZNF517, ZNF532, ZNF593, ZNF696, ZNHIT1, ZSCAN21

Gene set: ROS-50
